Organism: Homo sapiens
Source: miEAA, miRPathDB GO Biological process mature

microRNAs (2):
hsa-miR-485-3p hsa-miR-7-5p

microRNA set: COPI-coated vesicle budding
